Set: Cytosolic sulfonation of small molecules
Species: Homo sapiens
Database: Harmonizome dataset Reactome Pathways 2024
Link: https://reactome.org/PathwayBrowser/#/R-HSA-156584
Set type: pathway
Association: protein-pathway associations from curated pathways
Measurement: association by literature curation

Genes (24):
SULT1C4, SULT1C2, PODXL2, SLC26A2, SULT4A1, SULT1B1, SULT1A2, TPST2, SULT2B1, PAPSS1, BPNT1, BPNT2, SLC26A1, TPST1, SLC35B2, SULT2A1, SULT1E1, SULT1A3, SULT1A1, ABHD14B, SULT1A4, PAPSS2, SULT6B1, SLC35B3
